GO term: cortical endoplasmic reticulum lumen
Species: Candida parapsilosis CDC317
Database: Gene Ontology annotations
Description: The volume enclosed by the membranes of the cortical endoplasmic reticulum.
Identifier: GO:0099021
Parent terms: is a endoplasmic reticulum lumen; part of cortical endoplasmic reticulum
Aspect: cellular component
Evidence codes: IEA electronic annotation

Genes annotated directly (1):
- KAR2 (Hsp70 family ATPase): located in, IEA
